Disease: autosomal dominant Wolfram syndrome
Species: Xenopus laevis
Database: Alliance of Genome Resources disease annotations
Description: A Wolfram syndrome that is characterized by congenital progressive hearing impairment, diabetes mellitus, and optic atrophy and that has material basis in autosomal dominant inheritance of a heterozygous mutation in the WFS1 gene on chromosome 4p16.
Identifier: DOID:0080584
Synonyms: progressive hearing loss with optic atrophy and/or impaired glucose regulation; WFSL; Wolfram-like disorder; WOLFRAM-LIKE SYNDROME; Wolfram-like syndrome, autosomal dominant
Parent terms: is a autosomal dominant disease; is a Wolfram syndrome
Evidence codes: IEA electronic annotation

Associated genes (2):
- wfs1.L (Wolfram syndrome 1 (wolframin) L homeolog): implicated via orthology, IEA based on WFS1 (Hsa)
- wfs1.S (Wolfram syndrome 1 (wolframin) S homeolog): implicated via orthology, IEA based on WFS1 (Hsa)
